# HIC1 human tf ARCHS4 coexpression

Organism: Homo sapiens
Source: Enrichr library ARCHS4 TFs Coexp
Set type: genes whose expression correlates most with the named gene across public RNA-seq samples
Resource: http://amp.pharm.mssm.edu/archs4

Genes (299):
ZBTB38, IGHG1, CYTH3, LGALS1, HSPB6, NFKBID, LTBP2, TNIP1, LRCH1, TFEB, PPP1R16B, NCOR2, MYH9, DUSP2, ZC3H12C, SNX29, RUNX3, RP11-330H6.5, TWIST2, TICAM1, NFKB1, EHD4, H3C14, SCARF2, RP11-490H24.5,
COL6A1, SRC, PRAG1, PAMR1, ZBTB32, HCG4P5, SMG6, LAMA4, EDNRA, WDFY4, NFATC4, NBL1, ZNF318, TIFA, CD40, SCIMP, RP11-9E13.4, GSDME, MYL9, PPP1R18, FBRS, RAB35, FBLN2, RASL12, NFE2L1,
BCL2, DUSP4, YIPF2, TRAF3, COL5A1, ICOSLG, TLR7, MYO1E, ASB2, HIGD1B, SERPINH1, SMTN, SYNGR2, ATF5, PPAN, CD48, EHD1, BTG2, DLC1, ST3GAL2, FOXD1, RHOB, NID1, KDM4B, GCSAM,
BRD2, C1QTNF5, LINC03040, CD80, CLEC17A, H6PD, MYO1C, EBI3, ADPRH, PDGFRB, TLN1, CD70, STAT1, H3C3, AC090958.1, ADAM33, SH2B3, SNED1, NUCB1, ZMAT3, EVC, ZC3H7B, PPP1R9B, H3C12, TNFRSF13B,
DUSP5, NEK6, CD248, FMNL3, MGLL, C20orf204, CTB-78O21.1, VASN, TNN, APOLD1, KLF13, UBALD2, IKZF3, DDR2, AGPAT3, WDR1, CARM1, MFAP4, FNBP1, GADD45B, MYO9B, CYS1, BLK, FCER2, RFTN1,
CYTH1, FBN1, H3C15, PTK2B, IL4I1, TNFRSF14, ANKRD33B, MYO1G, ZMIZ2, ARHGAP31, PPAN-P2RY11, PALM2AKAP2, ARL8A, IRF5, TMPOP1, ANGPTL6, IRF4, NAGLU, ZNF316, CREB3L1, DRD5, TRAF1, MOB3A, MRC2, MCOLN2,
H2AC16, CCL22, AHRR, LRP1, WNT10A, MGAT1, ADGRA2, CD22, SEPTIN9, MBD2, P2RY10, GPR55, IER5, ANXA11, SCAF1, NID2, LILRB1, CYBRD1, HLA-DOA, IKZF2, GEM, ARHGDIA, HLA-DQB1, KSR1, MXRA8,
CD79A, IZUMO4, BAX, ZFAT, TAOK2, HMX3, C11orf96, PODN, CTHRC1, MAP3K14, C1R, ARHGEF17, PLEKHO1, FOXF2, MMP2, TBC1D27P, COL16A1, TLNRD1, ISLR, ARHGAP17, EMILIN1, NAP1L4P1, KCTD9P6, IGFBP4, COL6A2,
LY75, GJA4, COL1A1, PACS1, POU2AF1, LAMC1, MRGPRF, TRAF4, SNX8, AC087163.2, TSPAN33, FSCN1, HTT, LRRC32, CAVIN1, PIM3, SZRD1, TLR10, ENTPD1, TNS2, BHLHE40, TNFAIP3, RRAS, TNFRSF10B, GPR132,
CH507-9B2.1, RPL32P1, EFEMP2, NR3C1, CSK, PML, LOXL1, TNFRSF13C, CIITA, HLA-H, COL6A3, FOXF1, TNFSF9, KANK2, SRF, POLD4, WDR91, ANXA6, RAPGEF1, STAT6, HEG1, IGFBP6, SAMD10, ANGPTL2, DUSP22,
FOXS1, XXBAC-BPG246D15.9, LAMB2, IL21R, TYK2, TACC1, CR2, BTN2A2, EIF2AK3, ANKRD11, CCDC3, ECSCR, HLA-DRB1, MSC, ABHD14B, PCOLCE, SLC12A4, RCN3, CHST2, ZNF580, SLAMF1, MKNK2, RPL19P14, PRMT2IP, PAX5,
CARMIL2, SYVN1, GPR15, GALNT10, TNFRSF8, PCDH18, EDEM1, BTLA, HLA-DQA1, EHD2, NFKBIE, FZR1, HLA-DRB3, AICDA, SNX25, MEF2D, NFKB2, IGFBP7, TBC1D2B, HLA-DMB, ADCY3, PIK3R6, H3C13, PTPN6
